Organism: Nakaseomyces glabratus CBS 138
Source: Gene Ontology annotations
Aspect: biological process
Evidence codes: IEA electronic annotation

Genes annotated directly: acts upstream of or within, IEA (64):
- CAGL0I05098g
- CAGL0D00924g
- CAGL0J06776g
- CAGL0K00539g
- CAGL0J04994g
- CAGL0H01265g
- CAGL0H07821g
- CAGL0F04653g
- CAGL0E05896g
- CAGL0F04389g
- CAGL0I08569g
- CAGL0K03223g
- CAGL0G03443g
- CAGL0I08833g
- CAGL0A04191g
- CAGL0C05203g
- CAGL0I03718g
- CAGL0K10076g
- CAGL0K09592g
- CAGL0M03531g
- CAGL0D01078g
- CAGL0L02145g
- CAGL0I07271g
- CAGL0M11104g
- PEP12 (SNAP receptor PEP12)
- CAGL0F08393g
- CAGL0G08932g
- CAGL0H07777g
- CAGL0D00704g
- CAGL0G09911g
- CAGL0M13255g
- CAGL0L10604g
- CAGL0K01067g
- CAGL0E06160g
- CAGL0J08998g
- CAGL0G01144g
- CAGL0K05225g
- CAGL0E04422g
- CAGL0G09174g
- CAGL0H08932g
- CAGL0A02629g
- CAGL0H01859g
- CAGL0M00506g
- CAGL0G04103g
- CAGL0H00242g
- CAGL0K11088g
- CAGL0M01496g
- CAGL0D03938g
- CAGL0L12694g
- CAGL0L00561g
- CAGL0D01914g
- CAGL0D03388g
- CAGL0I06072g
- APL2 (Apl2p)
- CAGL0A03718g
- CAGL0L04356g
- CAGL0L10472g
- CAGL0B02189g
- CAGL0A01848g
- CAGL0I01782g
- CAGL0K06501g
- CAGL0G04807g
- CAGL0H07909g
- CAGL0C01353g

Further genes annotated to more specific terms (39):
PEX22, CAGL0I05720g, PEX5, CAGL0F01111g, PEX12, CAGL0E06226g, SNF7, PEX10, PEX5B, PEX19, CAGL0J04488g, VPS27, CAGL0I06402g, CAGL0F07051g, PEX1, CAGL0K02761g, CAGL0A00781g, PEX15, DID4, CAGL0D04246g, PEX2, VPS24, CAGL0G08063g, CAGL0H05181g, PEX14,
CAGL0G01430g, PEX6, PEX4, RSP5, CAGL0C04719g, CAGL0M07898g, CAGL0L09020g, CAGL0J11440g, CAGL0I07029g, PEX25, PEX7, CAGL0M02189g, APS1, PEX3

GO term: intracellular protein transport
The directed movement of proteins in a cell, including the movement of proteins between specific compartments or structures within a cell, such as organelles of a eukaryotic cell.
Identifier: GO:0006886
Parent terms: is a protein transport; is a intracellular transport; part of intracellular protein localization
Child terms with annotated genes: protein import into nucleus (3); protein export from nucleus (1); protein targeting to vacuole (8); protein transport to vacuole involved in ubiquitin-dependent protein catabolic process via the multivesicular body sorting pathway (11); protein import into peroxisome membrane (2); intracellular protein transmembrane transport (14); protein transport along microtubule (3); endosome to plasma membrane protein transport (2)
